lymphoplasmacytic lymphoma
Homo sapiens, Harmonizome dataset DISEASES Text-mining Gene-Disease Association Evidence Scores

A B-cell lymphocytic neoplasm characterized by an uncontrolled increase of B-cells. (Human Disease Ontology, DOID_0050747)

Set type: disease
Association: gene-disease associations from automated text-mining of biomedical literature
Measurement: association by text-mining

Genes (65):
PAX5, CD5, PAX2, MYD88, CD38, SLC35B2, CD19, BCL10, IGHV1-2, BCL6, CCND1, IGHV5-51, CD22, CD79A, CD52, MALT1, PRDM1, IRF4, CD200, CD27, MNDA, CD79B, BCL9, IGHA1, APCS,
ITGAE, CLCN6, DFFB, IGHV4-34, CA14, SIGLEC10, TNFRSF13C, BIRC3, FMOD, KMT2B, SLC3A2, TNFRSF8, MARCKS, HRAS, PGLS, IGLV7-43, IGHV4-39, NBN, TNFSF9, ARID1A, CD40, ATM, BCL3, IGHV3-9, PGM1,
LCK, FGFR4, TCL1A, MLLT1, FUT4, B2M, HLA-DPB1, BIRC2, TRAF6, CHEK2, DAPK1, IGH, CD1D, ETV6, SDC1
